# GCUAUGC

Organism: Homo sapiens
Source: miEAA, miRBase Seed family mature

microRNAs (1):
hsa-miR-31-3p
